thioredoxin-disulfide reductase (NADPH) activity
Schizosaccharomyces pombe, Gene Ontology annotations

Catalysis of the reaction: thioredoxin-dithiol + NADP+ = thioredoxin-disulfide + H+ + NADPH.

Identifier: GO:0004791
Synonyms: NADPH:oxidized thioredoxin oxidoreductase activity; thioredoxin reductase (NADPH) activity; thioredoxin-disulfide reductase (NADP) activity
Parent terms: is a antioxidant activity; is a protein-disulfide reductase [NAD(P)H] activity
Aspect: molecular function
Evidence codes: IBA biological aspect of ancestor; IDA direct assay; IEA electronic annotation; IMP mutant phenotype

Genes annotated directly (1):
- trr1 (thioredoxin reductase Trr1): enables, IMP PMID:15135546; IDA PMID:17409354; IEA; IBA
